Organism: Homo sapiens
Source: Enrichr library Rummagene signatures
Set type: gene sets mined from supplementary tables of open-access papers
Resource: https://rummagene.com/

Labelled up (15):
- B3GNT2 (UDP-GlcNAc:betaGal beta-1,3-N-acetylglucosaminyltransferase 2)
- BLVRB (biliverdin reductase B)
- C1GALT1 (core 1 synthase, glycoprotein-N-acetylgalactosamine 3-beta-galactosyltransferase 1)
- GATA4 (GATA binding protein 4)
- GCNT7 (glucosaminyl (N-acetyl) transferase family member 7)
- KITLG (KIT ligand)
- NTRK3 (neurotrophic receptor tyrosine kinase 3)
- OPRK1 (opioid receptor kappa 1)
- PLEKHA5 (pleckstrin homology domain containing A5)
- POT1 (protection of telomeres 1)
- PPARG (peroxisome proliferator activated receptor gamma)
- TBX18 (T-box transcription factor 18)
- TSC2 (TSC complex subunit 2)
- ZXDA (zinc finger X-linked duplicated A)
- ZXDB (zinc finger X-linked duplicated B)

Gene set: PMC4893630-srep27357-s4.xls-GO MF Up Regulated B2-Unnamed 8
Study: PMC4893630
